Gene list: CAL-72
Species: Homo sapiens
Database: Harmonizome dataset COSMIC Cell Line Gene CNV Profiles
Description: Human osteosarcoma cell line, established from a chemotherapy-resistant tumor sample obtained from the left knee of a 10-year-old boy with anaplastic osteoblastic sarcoma (Rosen grade IIB) in 1989. (BRENDA Tissue and Enzyme Source Ontology, BTO_0002089)
Set type: cell line
Association: gene-cell line associations by copy number variation of gene across cell lines
Measurement: copy number variation by microarray

High copy number (511):
MYOF, TMEM132E-DT, GOLGA6L7, RPP14, TMEM268, ABHD6, DNASE1L3, TMEM132E, LOC100289656, NSMCE3, TJP1, MYO1D, CEP55, ENTREP2, PXK, SLC71A3P, HABP4, XPA, LOC286359, PRXL2C, ZNF782, SLC35D2, LOC441454, LOC441455, HSD17B3,
CCDC180, SUGT1P4-STRA6LP-CCDC180, ZNF367, TDRD7, FFAR4, CDC14B, VAV3-AS1, HECTD2, FLNB, NCBP1, NUTM2G, RBP4, SNORA70C, UMPS, LOC100132781, ZNF510, TRIM32, TMOD1, LOC100499484, TSTD2, TRMO, KALRN, AKR7A2P1, NBPF4, MUC13,
FOXE1, FEZF2, LINC00474, TLR4, NBPF6, HENMT1, CEP15, EEIG2, PRPF38B, HEMGN, STXBP3, ITGB5, SLC16A1, CADPS, FCGR1BP, MIR4256, CTTNBP2NL, TAFA3, HEG1, APOB, ZNF322, SRGAP2D, SNX4, ST7L, FNDC7,
LRIG2, OLFM3, RUMY2, PPM1J, RHOB, SMC6, LDAH, SLC12A8, WNT2B, MSGN1, GEN1, RHOC, MIR5092, PAPPA, DNAJA1P5, LOC643441, ZNF148, H2BP1, MCOLN3, ZNF326, RAD51AP2, TIMP4, SYN2, CD2, MIR4423,
C1orf52, MIR548I1, ZNHIT6, IFI44L, MIR320B1, IFI44, ALG1L1P, GDF7, CCN1, ADGRL4, LOC100129138, VAV3, BCL10, ZNF697, DDAH1, LOC646626, CD101, VSNL1, LINC00954, FAM86JP, ATP1A1, TTC32, DNAI3, OSBPL11, ROPN1B,
TRIM45, NOTCH2, CLCA1, SELENOF, SDC1, LMO4, GBP1, SYT6, EPHX4, MIR942, VTCN1, GBP6, PUM2, NTNG1, RNPC3, GEMIN8P4, ADGRL2, NHLH2, SASS6, TTF2, C1orf146, MIR548AP, GFI1, KYAT3, CLCA2,
MCOLN2, MIR548D1, GBP3, CLCA4, FRRS1, CASQ2, COL24A1, ABCD3, GLMN, LPAR3, RPAP2, RTCA, GDAP2, SLC22A15, ADAM30, LAPTM4A, SPAG17, PTGFRN, MAN1A2, ACTG1P4, VANGL1, ODF2L, AMY2B, REG4, S1PR1,
WDR3, BTBD8, HS2ST1, CLCA3P, LRRC39, MIR553, LRRC8C, AGL, WDR35, SH3GLB1, RBMXL1, GTF2B, BRDT, PPARG, NGF, TRMT13, NBPF7P, PRMT6, F3, MATN3, HS1BP3, SYDE2, MIR548AA1, GBP1P1, SLC71A1,
SLC35A3, LRRC8C-DT, LRRC8B, LRRC8D, PALMD, SLC44A3, HFM1, LOC729987, ABCA4, EVI5, GBP5, GPR88, TLCD4, RPF1, SAMD13, GBP4, GBP7, DNTTIP2, TSPAN2, GCLM, MIR2682, SLC30A7, CNN3, LOC729970, TRIM33,
MIR760, LOC729930, LINC01555, RWDD3, TGFBR3, SNX7, SNORD21, DNASE2B, TTLL7, TSHB, GBP2, PKN2, LOC100129620, CDC7, PLPPR5, CTBS, DIPK1A, TBX15, VCAM1, MAB21L3, DBT, EXTL2, RPL5, HMGCS2, TLCD4-RWDD3,
PHGDH, MIR137, WARS2, CDC14A, ALG14, SNORA66, FLJ31662, GNG5, UOX, SPATA1, SSX2IP, DPH5, COL11A1, NRAS, CSDE1, SIKE1, BARHL2, LOC100131564, BCAS2, CCDC18, PTBP2, ARHGAP29, RSBN1, BCAR3, SYCP1,
LOC100129046, OLFML3, PLPPR4, AP4B1, TMED5, MAGI3, DCLRE1B, DENND2C, PHTF1, HIPK1, DR1, BCL2L15, AP4B1-AS1, PTPN22, MTF2, FNBP1L, ZNF644, MIG7, AMPD1, DPYD-AS1, RNU6-31P, PRPS1L1, SNX13, HDAC9, AHR,
CRPPA, TSPAN13, AGR2, AGR3, SOSTDC1, LRRC72, AGMO, ANKMY2, MEOX2, NBAS, DDX1, ANGPT1, COL22A1, MIR30D, MIR30B, ZFAT-AS1, UTP23, ST3GAL1, RAD21, MIR3610, RAD21-AS1, ZFAT, EIF3H, AARD, LINC00536,
MED30, SLC30A8, COLEC10, MAL2, TNFRSF11B, EFR3A, DSCC1, CCN3, TAF2, SAMD12-AS1, ENPP2, ASAP1-IT1, EXT1, ASAP1, ADCY8, SAMD12, ZHX2, DEPTOR, MYCNOS, MYCN, RNF139, MTBP, HAS2-AS1, HAS2, TYW2,
SNTB1, TMEM65, TATDN1, MTSS1, ANXA13, NDUFB9, MRPL13, FER1L6-AS1, FAM91A1, COL14A1, ZNF572, SNORA31, FER1L6, SQLE, WASHC5, NSMCE2, TRIB1, CCDC26, LINC00861, LRATD2, TMEM98, TNC, TNFSF15, LOC100505478, APBA2,
CCL8, CCL7, CCL1, CCL2, TNFSF8, SPACA3, CCL11, ASIC2, CCL13, CNTN4, CNTN6, CNTN4-AS2, UBXN8, GSR, MIR3117, GTF2E2, SLC25A24, CTH, LEPROTL1, DCTN6, AA06, CHL1, MIR548O2, PDE6C, SGIP1,
MBOAT4, LOC158434, SMIM18, DELEC1, LOC158435, INSL5, DYNLT5, NEGR1-IT1, NEGR1, LRRIQ3, FPGT-TNNI3K, PTPRG, FPGT, MAGI1, WLS, CRYZ, PTGER3, TNNI3K, GBE1, TYW3, SERBP1, RPE65, ZRANB2-AS1, DIRAS3, GADD45A,
DNAI4, GNG12, GNG12-AS1, MIR1262, MAGI1-AS1, ZNF385D, MIR186, MIER1, IL12RB2, C1orf141, PTPRG-AS1, ZRANB2, IL23R, DEPDC1, RBPMS, SLC35D1, ST6GALNAC3, SLC44A5, SRSF11, ACADM, ASTN2, LRRC7, ZRANB2-DT, SNORD45A, RABGGTB,
LHX8, MSH4, MOV10, LRRC40, SNORD45C, LOC645949, ANKRD13C-DT, SNORD45B, ASB17, PIN1P1, ANKRD13C, CAPZA1, ROBO2, EMBP1, MGC27382, FUBP1, GIPC2, KCNS3, CD58, PTGFR, MIGA1, NEXN, IGSF3, DNAJB4, AMY1A,
AMY2A, STX19, TENT5C, AK5, USP33, ST6GALNAC5, ARL13B, ZZZ3, PROS1, NSUN3, DHFR2, PIGK, PRKACB, MIR137HG, DPYD, CLXN, PCAT1, PPDPFL, SNAI2, MIR1206, MIR1207, MIR1205, MIR1208, CYRIA, BZW2,
LINC02912, CCAT1, NDRG1, POU5F1B, MIR2053, CCN4, CSMD3, TRPS1, SNORA40, MIR1204, PVT1

Low copy number (13):
TSC1, SPACA9, USP17L4, FAM66B, TUSC7, LOC100288911, CRIM1, PCDH15, FUT2, ESPNP, LSAMP, ZNF705G, EEF1DP3
